Organism: Danio rerio
Source: Gene Ontology annotations
Aspect: cellular component
Evidence codes: IBA biological aspect of ancestor; ISS sequence or structural similarity

Genes annotated directly (2):
- eif4e1b: part of, ISS; IBA
- eif4ea: part of, ISS; IBA

Genes annotated directly: part of, IBA (5):
eif4e3, eif4g2b, eif4g3a, eif4a2, eif4g1a

GO term: eukaryotic translation initiation factor 4F complex
The eukaryotic translation initiation factor 4F complex is composed of eIF4E, eIF4A and eIF4G; it is involved in the recognition of the mRNA cap, ATP-dependent unwinding of the 5'-terminal secondary structure and recruitment of the mRNA to the ribosome.
Identifier: GO:0016281
Synonyms: cytoplasmic cap-binding complex; eIF-4F
Parent terms: is a RNA cap binding complex; part of cytoplasm
